NLS-dependent protein nuclear import complex (GO:0042564)
Mus musculus, miEAA, GO Annotations indirect mature

microRNAs (10):
mmu-let-7b-5p, mmu-miR-15a-5p, mmu-miR-17-5p, mmu-miR-223-3p, mmu-miR-26a-5p, mmu-miR-26b-5p, mmu-miR-3065-5p, mmu-miR-30e-5p, mmu-miR-340-5p, mmu-miR-7b-5p
